Disease: Hypercalciuria
Species: Homo sapiens
Database: DisGeNET, all sources
UMLS: C0020438
Class: Finding

Score 0.3 or more (5):
- CYP24A1 (cytochrome P450 family 24 subfamily A member 1)
- SLC34A1 (solute carrier family 34 member 1)
- CASR (calcium sensing receptor)
- POMC (proopiomelanocortin)
- PTH (parathyroid hormone)

Score 0.1 to 0.3 (53):
VDR CLDN16 SLC34A3 ALPL ATP7B CDKN1C CFTR CLCN5 ELN FCGR2A GNA11 GTF2I HLA-DRB1 KCNJ1 KCNJ5 LIMK1 MEN1 MT-CO1 MT-CO2 MT-CO3 MT-ND1 MT-ND4 MT-ND5 MT-ND6 MT-TF
MT-TH MT-TL1 MT-TQ MT-TS1 MT-TS2 MT-TW OCRL PIK3C2A PTH1R RFC2 SLC12A1 SLC20A2 TGFB1 CLIP2 BAZ1B GCM2 GTF2IRD1 AMMECR1 MAGED2 AFG3L2 TBL2 PIGT ADCY10 BTNL2 CDC73
EFL1 TUBB6 CLDN19

Score below 0.1, mostly text-mined (2):
WNK4, TRPV5
